Relations of Homo sapiens TNFRSF6B in MSigDB transcription factor motif sets, through Pathway Commons

TNFRSF6B has its expression controlled by ELF2; ETS2.